Gene set: TG(20:1(11Z)/22:6(4Z,7Z,10Z,13Z,16Z,19Z)/20:4(8Z,11Z,14Z,17Z))
Species: Homo sapiens
Database: Harmonizome dataset HMDB Metabolites of Enzymes
Link: http://www.hmdb.ca/metabolites/HMDB50846
Set type: metabolite
Association: protein-metabolite associations by manual literature curation
Measurement: association by literature curation

Genes (34):
CD36 CPT1B LIPC PNPLA4 LPL CPT2 DGAT1 CES1 P4HB MOGAT1 APOA1 MOGAT3 MGLL PNLIPRP2 APOA4 LIPG PNLIPRP1 MTTP LIPE LIPA APOB MOGAT2 DGAT2 PLB1 CPT1A
PNLIP PNPLA3 CEL APOC3 CETP APOE SLC27A1 LIPF APOA5
